Organism: Homo sapiens
Source: Enrichr library Rummagene signatures
Set type: gene sets mined from supplementary tables of open-access papers
Resource: https://rummagene.com/

Labelled down (2033):
A1BG, AAAS, AADACL3, ABCA4, ABCB1, ABCB8, ABCC6, ABCG1, ABCG4, ABHD14A, ABHD15, ABHD16A, ABHD4, ABI1, ABLIM2, ABTB1, ACAA1, ACAA2, ACACB, ACAD10, ACADM, ACAT1, ACBD4, ACCS, ACE,
ACHE, ACMSD, ACO2, ACOT1, ACOT11, ACOT2, ACSF2, ACSL3, ACSL5, ACSL6, ACSM2A, ACSM2B, ACSM3, ACVR1, ACY1, ACY3, ADAM18, ADAM21, ADAM22, ADAM29, ADAM30, ADAMTSL2, ADAR, ADCY6, ADGRF3,
ADPRHL1, ADRA1A, AGAP1, AGO1, AGO2, AGPAT1, AGPAT2, AGTRAP, AGXT, AGXT2, AHCY, AIF1, AIF1L, AIFM1, AIM2, AIMP1, AIPL1, AKAP4, AKIRIN1, AKR1A1, AKR7A2, AKR7A3, AKR7L, ALB, ALDH1B1,
ALDH2, ALDH3A1, ALDH3B1, ALDH4A1, ALDH6A1, ALDH8A1, ALDOA, ALDOB, ALG8, ALOX15, ALPG, ALPI, ALPP, AMACR, AMBP, AMER3, AMIGO1, AMMECR1, AMMECR1L, AMN, AMPD2, ANG, ANK1, ANKMY1, ANKRD2,
ANKRD50, ANTXR1, ANXA13, ANXA9, AP1M2, AP2A1, AP4M1, APAF1, APEH, APH1A, APOA5, APOM, APOO, AQP1, AQP11, AQP12A, AQP12B, AQP3, AQP6, ARCN1, ARF1, ARFIP1, ARHGAP25, ARHGAP9, ARHGEF1,
ARHGEF10, ARHGEF16, ARHGEF26, ARHGEF28, ARHGEF7, ARL13A, ARL4D, ARL6IP6, ARPC2, ARPC4, ARRDC1, ARSA, ARSG, ART3, ARTN, ASAP2, ASB10, ASB12, ASB13, ASB17, ASIC3, ASPH, ASPNAT, ASRGL1, ASS1,
ASXL3, ATG13, ATG16L1, ATG4D, ATL1, ATOH8, ATP11C, ATP2A1, ATP2B3, ATP2B4, ATP2C2, ATP5F1A, ATP5F1C, ATP5MC3, ATP6V0B, ATP6V0E2, ATP6V1C2, ATP6V1H, ATP8B3, ATXN2L, AURKAIP1, AURKC, AVPR1B, AXDND1, AZGP1,
AZIN1, BAG4, BAG6, BAIAP2L2, BANF2, BATF3, BCAM, BCAT1, BCKDHA, BCKDHB, BCL7A, BCO2, BCOR, BDKRB2, BDNF, BEND7, BET1L, BFSP2, BICD2, BICDL1, BIN1, BIRC3, BMF, BMP3, BMP4,
BOLL, BPIFA2, BPTF, BRD2, BRICD5, BRINP2, BRPF1, BSPRY, BTD, BTN1A1, BTNL9, BUB1B-PAK6, C1QL2, C1QTNF3, C1QTNF6, CA1, CA10, CA12, CABP7, CACNB2, CACNB4, CACTIN, CACYBP, CADM1, CADM4,
CALM1, CALML5, CAMK2B, CAMTA2, CAND2, CAPN3, CARMIL1, CARMIL2, CASP2, CASTOR1, CASZ1, CATSPERD, CAV1, CAVIN2, CBLC, CBR1, CBS, CBX3, CBX8, CC2D2A, CC2D2B, CCDC124, CCDC126, CCDC160, CCDC24,
CCDC33, CCDC50, CCDC70, CCDC83, CCDC88A, CCK, CCL19, CCL25, CCM2, CCM2L, CCNB1IP1, CCNK, CCNYL1, CCNYL2, CCNYL3, CCR5, CCR7, CCR9, CD14, CD164, CD180, CD33, CD59, CD74, CD8A,
CDC20, CDCA5, CDCP1, CDH1, CDH16, CDH18, CDHR1, CDHR5, CDIN1, CDIP1, CDK1, CDK5R1, CDK6, CDKL2, CDKL5, CDKN1C, CDS1, CDYL, CEACAM1, CEACAM18, CEACAM5, CEACAM6, CEACAM7, CELA3A, CELA3B,
CELF1, CELF3, CELF4, CELF6, CENPE, CERS2, CFAP52, CGNL1, CHAC1, CHAC2, CHAD, CHCHD10, CHDH, CHFR, CHGB, CHIC1, CHRNA10, CHST4, CIDEC, CIPC, CKAP4, CKM, CLCN2, CLCN5, CLCNKA,
CLCNKB, CLDN10, CLDN19, CLDN3, CLDN4, CLDN7, CLDN9, CLEC1B, CLHC1, CLN3, CLOCK, CLTRN, CMBL, CMIP, CMTM1, CMTM3, CMTM4, CNGA1, CNKSR2, CNN1, CNR1, CNTLN, COASY, COBL, COBLL1,
COL11A2, COL18A1, COL24A1, COL27A1, COL4A3, COL4A5, COL7A1, COLQ, COX6A1, COX6A2, COX7B, COX7C, COX8A, CPN2, CPS1, CPT1B, CPT1C, CRB3, CREM, CRYAA, CRYL1, CSDC2, CSF1R, CSH1, CSH2,
CSHL1, CSK, CT45A1, CT45A10, CT45A2, CT45A3, CT45A5, CT45A6, CT45A7, CT45A8, CT45A9, CTLA4, CTNND1, CTSB, CTSH, CTXN3, CUL1, CXCL1, CXCL12, CXCL2, CXCL3, CXCL9, CXCR1, CXCR2, CYB561A3,
CYB561D1, CYB5A, CYC1, CYCS, CYFIP1, CYFIP2, CYLD, CYP17A1, CYP2B6, CYP3A43, CYP3A5, CYP4A11, CYP4A22, CYP8B1, CYS1, CYSRT1, CYSTM1, DACT1, DAXX, DAZ1, DAZ2, DAZ3, DAZ4, DAZAP2, DAZL,
DBNDD1, DBNL, DCAF11, DCAKD, DCST1, DCT, DCX, DCXR, DDIT4L, DDX20, DEFB1, DEFB118, DEFB128, DEGS2, DENND11, DERL3, DGKA, DGKB, DGKE, DGKG, DGLUCY, DHCR24, DHDH, DHRS11, DHX15,
DIRAS1, DISC1, DIXDC1, DKK1, DLK1, DLK2, DLX2, DMAP1, DMBT1, DMD, DMXL2, DNAAF2, DNAAF9, DNASE1, DNM1L, DNPH1, DOC2B, DOCK4, DOHH, DPF1, DPH2, DPP6, DPY19L3, DSG4, DSN1,
DUSP10, DUSP15, DUSP2, DUSP8, DUT, DYNLL2, DYRK2, DYRK3, DYSF, E2F2, EAF2, EARS2, ECE2, ECH1, ECHS1, ECI1, ECI2, ECSIT, EDAR, EDDM3A, EDDM3B, EDNRA, EEIG1, EFCAB12, EFCAB14,
EFNA4, EFNA5, EGF, EGFR, EHD3, EHHADH, EHMT2, EIF2B4, EIF4ENIF1, EIF4G1, EIF5A, EIF5AL1, EIF6, ELAPOR1, ELAPOR2, ELK1, ELK3, ELOVL7, EMC10, EME1, EMX1, ENDOG, ENG, ENPP5, EPB41L4B,
EPHX2, EPN1, EPN2, EPS8L2, ERBB2, ERBB3, ERICH4, ERLIN1, ERMN, ERP27, ESPL1, ESPN, ESRRG, ETS1, ETV1, ETV4, EVA1A, EVL, EVPL, EXT1, EXTL1, EYA1, EZH2, F3, FABP3,
FABP6, FAHD1, FAIM, FAM107A, FAM120B, FAM120C, FAM131B, FAM131C, FAM13B, FAM149A, FAM177A1, FAM181B, FAM186B, FAM216A, FAM3B, FAM76A, FASTK, FBXO17, FBXO27, FCGR2A, FCGR2B, FCGR2C, FDX1, FER1L5, FFAR2,
FGF1, FGF8, FGF9, FGFR1OP2, FGFR2, FGFR4, FGFRL1, FHIT, FIBCD1, FKBP1B, FKBP2, FKBP5, FKBP6, FKTN, FNIP2, FNTA, FOLR1, FOLR2, FOLR3, FOXH1, FOXI2, FOXJ1, FOXN3, FOXN4, FOXO3,
FOXQ1, FRG2, FRG2B, FRG2C, FSCN2, FSTL4, FTCD, FUT2, FUT2BP, FUT8, FXYD2, FXYD3, FXYD4, FZD5, FZD6, G6PC3, GAB2, GAB4, GABBR1, GABRA1, GABRA5, GABRB1, GABRG1, GALE, GALK1,
GALNS, GARIN5A, GART, GAS2L1, GATA4, GATD3, GC, GCAT, GCDH, GCHFR, GCNT2, GCOM1, GDF15, GDF7, GDF9, GET1, GFRA2, GGA3, GGACT, GGH, GGT1, GGT2P, GGT3P, GGTLC1, GGTLC2,
GGTLC3, GH1, GH2, GHDC, GHSR, GIGYF2, GJB1, GKN1, GLRA2, GLRX2, GLT8D1, GLYAT, GLYCTK, GMPPB, GMPR, GNL3, GNRHR, GOLT1A, GOLT1B, GON7, GOT1, GP2, GP6, GPAA1, GPBP1,
GPC3, GPM6B, GPN3, GPR150, GPR160, GPR162, GPR17, GPR37L1, GPR84, GPRIN2, GPT2, GPX1, GPX2, GPX3, GRAMD2A, GRAMD2B, GRHPR, GRID1, GRIK2, GRIN2A, GRIPAP1, GRK4, GRTP1, GSDME, GSG1,
GSN, GSTA1, GSTA2, GSTA3, GSTA5, GSTM3, GSTM4, GSTO2, GSTP1, GTF2H2, GTF2H2C, GTF2H2C_2, GTF2H4, GTF2I, GTPBP3, GUCA2A, GYG1, GYPA, GYPB, GYPE, GZMM, H1-7, H2AC21, H4C1, H4C11,
H4C12, H4C13, H4C14, H4C15, H4C16, H4C2, H4C3, H4C4, H4C5, H4C6, H4C8, H4C9, HAAO, HADH, HAND1, HAPLN1, HAPLN4, HBA1, HBA2, HCN4, HCRT, HDGF, HES7, HGD, HIF3A,
HJV, HMBS, HMGB2, HMGB3, HMGCS2, HNF1A, HNRNPLL, HOGA1, HOPX, HOXA1, HOXA10, HOXB2, HOXB9, HOXC12, HOXC6, HOXC8, HOXD8, HPCAL1, HRC, HROB, HS3ST4, HSD11B2, HSD17B14, HSF4, HSPA2,
HSPB1, HSPB6, HSPB7, HSPB9, HTR3A, HTT, HUS1B, HVCN1, HYKK, IDH2, IDH3B, IDH3G, IFNA1, IFNA10, IFNA13, IFNA14, IFNA16, IFNA17, IFNA2, IFNA21, IFNA4, IFNA5, IFNA6, IFNA7, IFNA8,
IFT122, IFT88, IGF2, IGF2BP2, IGFL2, IGFL3, IGFL4, IGLL1, IGLL5, IHH, IKZF2, IKZF4, IL13RA1, IL15RA, IL17RC, IL18BP, IL1RN, IL20RA, IL27RA, IL33R, IL36RN, IL4I1, IL7R, ILK, IMPA2,
IMPDH1, INCA1, INHBE, INMT, INPP4A, INS, INSYN1, INTS6, IPMK, IPO8, IQCF5, IQCF6, IRAG1, IRGQ, IRX5, ISL1, ISOC2, ITGA10, ITGA3, ITGB1, ITGB3, ITIH6, ITM2B, JCHAIN, JDP2,
JMJD8, JPH1, JRK, JUP, KANK2, KANSL1, KANSL1L, KCNAB1, KCNAB2, KCNE5, KCNH6, KCNIP2, KCNIP4, KCNJ15, KCNK13, KCNK15, KCNK16, KCNMA1, KCNMB3, KCNQ2, KCNQ4, KCNQ5, KCNS1, KCNS3, KCNV2,
KCTD15, KCTD6, KHK, KIAA1217, KIF2A, KIF4A, KIF4B, KIFC2, KIR2DL1, KIR2DL2, KIR2DL3, KIR2DL4, KIR2DL5A, KIR2DL5B, KIR2DP1, KIR2DS1, KIR2DS2, KIR2DS3, KIR2DS4, KIR2DS5, KIR3DL1, KIR3DL2, KIR3DL3, KIR3DP1, KIR3DS1,
KITLG, KLC2, KLF1, KLF11, KLHDC3, KLHDC7A, KLHL22, KLHL33, KLHL34, KLK1, KLK10, KLK11, KNCN, KRT13, KRT14, KRT18, KRT32, KRT7, KRT72, KRT78, KRT80, KRTAP1-1, KRTAP1-3, KRTAP1-4, KRTAP1-5,
KRTAP10-1, KRTAP10-10, KRTAP10-11, KRTAP10-12, KRTAP10-2, KRTAP10-3, KRTAP10-4, KRTAP10-5, KRTAP10-6, KRTAP10-8, KRTAP10-9, KRTAP12-2, KRTAP12-3, KRTAP3-1, KRTAP4-11, KRTAP4-12, KRTAP4-6, KRTAP4-7, KRTAP5-10, KRTAP5-2, KRTAP5-4, KRTAP5-7, KRTAP9-2, KRTAP9-3, KRTAP9-4,
KRTAP9-6, KRTAP9-7, KRTAP9-8, KRTAP9-9, L3MBTL1, L3MBTL3, LACTB2, LAMA3, LAMTOR5, LBR, LCE1B, LCE1C, LCE1E, LCE1F, LCE6A, LCN2, LDB3, LDHD, LDLRAD2, LEAP2, LECT2, LEMD2, LGALS2, LGMN, LHPP,
LHX2, LILRA1, LILRA2, LILRA3, LILRA4, LILRA6, LILRB1, LILRB2, LILRB5, LIMCH1, LIME1, LIMK2, LIN28A, LIN54, LITAF, LLGL2, LMF2, LMLN, LMTK2, LPAR1, LRBA, LRCH2, LRIG3, LRRC1, LRRC24,
LRRC26, LRRC75B, LRRC8D, LSR, LTB4R, LUZP1, LY6G6C, LY6H, LY86, LY9, LYG1, LYPD6B, MAB21L2, MACROD1, MAD1L1, MADCAM1, MAFG, MAGEB1, MAGEB2, MAGEB4, MAGEE2, MAL, MAMSTR, MANEAL, MAP4K4,
MAP7D2, MAPK14, MAPK4, MAPK8IP2, MARCHF2, MARCHF8, MARVELD3, MASP1, MAST4, MATCAP2, MAX, MB, MBD3L2, MBD3L2B, MBD3L3, MBD3L4, MBD3L5, MCF2, MCHR1, MCM4, MCM7, MCPH1, MCRIP1, MCRIP2, MCRS1,
MCTP1, MDFI, ME3, MED7, MEF2A, MEGF11, MELK, MEOX1, METTL15, METTL15P1, METTL26, METTL6, MGAT3, MGRN1, MIA, MIEF2, MINDY1, MKKS, MKLN1, MLC1, MLST8, MME, MMP16, MNDA, MNMIP1,
MNT, MOCS3, MORF4L2, MOV10L1, MPC1, MPIG6B, MPO, MPST, MPZL3, MRFAP1, MRFAP1L1, MRO, MRPL10, MRPL2, MRPL39, MRPL52, MRPS12, MSH5, MSI2, MSLN, MSRA, MSRB1, MST1, MST1L, MSTO1,
MT1X, MT2A, MTCL2, MTFR1, MTFR2, MTIF2, MTO1, MTURN, MTUS2, MTX1, MUC1, MUC4, MVP, MYH14, MYL3, MYO5A, MYOM1, MYOT, MYOZ3, MYZAP, NAA60, NACA, NANOG, NANOGP1, NANOGP8,
NAPRT, NAPSA, NAV2, NBAS, NBEAL1, NCCRP1, NCDN, NCOR2, NCR3, NCS1, NDOR1, NDRG1, NDUFB2, NDUFS7, NECAB2, NEDD4L, NEFH, NEIL2, NEK3, NF2, NFATC2, NFATC4, NFE2, NFKBIL1, NFRKB,
NGF, NHERF1, NHSL1, NHSL3, NIPA2, NIPSNAP1, NKD1, NKX2-5, NLE1, NLRP12, NLRP2, NLRP7, NLRP9, NME1, NOS3, NOX1, NPB, NPR3, NPSR1, NPTX1, NPY2R, NPY5R, NQO2, NR1D1, NR1I2,
NR1I3, NR2F2, NR3C1, NR3C2, NREP, NRG1, NT5C2, NTNG1, NTRK2, NUBP2, NUDT17, NUDT2, NUDT6, NUDT8, NUP210, NUP210L, NUP62, NUTM2A, NUTM2B, NUTM2D, NUTM2E, NUTM2F, NUTM2G, OAS2, ODF1,
OGG1, OIP5, OLIG1, OLR1, OMP, OPCML, OPLAH, OPRM1, OR10G3, OR14C36, OR1J2, OR1J4, OR2T6, OR3A1, OR3A3, OR4A5, OR4A8, OR51B6, OR5AP2, OR6K2, OR7C1, OR7C2, OR8G1, OR9G1, OSBPL9,
OST4, OTOGL, OTUD5, OTUD6A, OTX2, OVOL1, OXT, P2RX3, P2RX6, PABPC1L2B, PACSIN1, PAIP1, PAK6, PALM, PALM3, PALS1, PAN2, PAOX, PARD6A, PARP3, PARP9, PATE3, PATZ1, PAX4, PAX7,
PAX8, PBLD, PBRM1, PCBD1, PCBP3, PCCA, PCCB, PCDH15, PCDH9, PCDHA10, PCDHA5, PCDHGA4, PCDHGB8P, PCDHGC3, PCGF3, PCK1, PCK2, PCLO, PCP4, PCSK1N, PCYT1B, PCYT2, PDCD6IP, PDE4B, PDE4D,
PDE4DIP, PDE6G, PDE8B, PDE9A, PDHA1, PDIA4, PDK2, PDXK, PDXP, PDZD4, PDZK1, PDZK1IP1, PDZK1P1, PEBP1, PEG3, PENK, PEPD, PEX19, PFKFB2, PGAP2, PGGT1B, PGLYRP4, PGM5, PHACTR3, PHB1,
PHETA1, PHGR1, PHKA1, PHLDB2, PHYHD1, PI16, PI4KA, PICK1, PIGQ, PIK3C2G, PILRB, PIP4K2C, PIP4P1, PIP5K1A, PIP5K1B, PIP5KL1, PITX2, PITX3, PKHD1L1, PKMYT1, PLA2G10, PLA2G2A, PLAC8, PLAU, PLB1,
PLCD1, PLCL2, PLD5, PLEKHA4, PLEKHG5, PLEKHG6, PLEKHJ1, PLIN4, PLIN5, PLLP, PLP1, PLPP2, PLXNA4, PNLIPRP1, PNMA8A, PNPLA1, PNPLA5, PODNL1, PODXL, POFUT2, POGLUT3, POLDIP3, POLE3, POLL, POLR2M,
POLR3B, POM121L12, POMC, PPA2, PPARGC1B, PPIF, PPIP5K1, PPM1B, PPM1J, PPOX, PPP1R12A, PPP1R14D, PPP1R16A, PPP1R18, PPP1R8, PPP2R1B, PPP2R2B, PPP2R3A, PPP3CA, PPP4R4, PRB1, PRB2, PRB3, PRB4, PRC1,
PRDM2, PRELID2, PREPL, PRH1, PRH2, PRICKLE1, PRKCG, PRKCZ, PRKD2, PRMT3, PROM2, PROSER3, PRPF40B, PRR15, PRR15L, PRR3, PRRG1, PRRG2, PRRT4, PRRX1, PRSS54, PRSS8, PSG1, PSG3, PSG4,
PSG6, PSG7, PSG8, PSG9, PSMB8, PSME4, PSTPIP1, PTAFR, PTBP1, PTCH1, PTGER1, PTGER3, PTH1R, PTK6, PTMS, PTP4A1, PTPN18, PTPN20, PTPN7, PTPRCAP, PTPRH, PTPRS, PTX3, PURG, PXMP2,
PYCR3, PYHIN1, QPRT, RAB17, RAB24, RAB25, RAB26, RAB3IP, RAB4B, RAB5C, RABL2A, RABL2B, RAD17, RAD51, RALYL, RANBP3, RANBP3L, RANGAP1, RAPH1, RARA, RASGEF1B, RASGRP1, RASGRP2, RASGRP4, RASL11A,
RASSF10, RASSF5, RASSF7, RASSF8, RBBP6, RBBP8NL, RBFOX1, RBM10, RBM20, RBM38, RBM47, RBP4, RBPMS, RCAN1, RDH10, REEP6, REG3A, REG3G, REG4, RELL2, REN, RENBP, REPIN1, RFC4, RFWD3,
RFX1, RFX2, RFX5, RGN, RGR, RGS12, RGS3, RGSL1, RHBDD1, RHBDD2, RHBDL1, RHBG, RHCG, RHOBTB2, RHOC, RIDA, RIF1, RIMBP2, RIMS2, RIPPLY1, RMDN2, RMND1, RNASE4, RNF121, RNF125,
RNF14, RNF144A, RNF166, RNF182, RNF183, RNF20, RNF214, RNF220, RNF38, RNH1, RNPEPL1, RORA, RPL36, RPS20, RRAGD, RRBP1, RREB1, RRM2B, RTKN, RUFY1, RUVBL2, S100A1, S100A13, S100A14, SAA1,
SAA2, SAG, SAMD12, SAPCD2, SAR1B, SARS2, SCAF1, SCAMP3, SCGB1C1, SCGB1C2, SCGB2A1, SCGB2A2, SCN2B, SCUBE1, SDCBP2, SDHC, SDSL, SEC13, SEC61A1, SELENBP1, SEMA3E, SEMA4B, SEPHS2, SEPTIN8, SERAC1,
SERGEF, SERPINA1, SERPINA9, SERPINB8, SET, SETSIP, SF1, SF3A1, SFTA2, SFXN2, SH2B1, SH2D4A, SH2D4B, SH2D5, SHBG, SHD, SHH, SHISA3, SHMT1, SHOX2, SHTN1, SIGLEC10, SIGLEC11, SIGLEC16, SIGLEC6,
SIN3A, SIRPB1, SIRPG, SIX2, SLC12A8, SLC13A1, SLC13A3, SLC16A11, SLC16A2, SLC16A5, SLC16A6, SLC17A1, SLC17A3, SLC1A5, SLC22A1, SLC22A10, SLC22A12, SLC22A13, SLC22A25, SLC22A6, SLC22A8, SLC22A9, SLC23A3, SLC24A2, SLC24A3,
SLC25A1, SLC25A11, SLC25A25, SLC25A33, SLC25A34, SLC25A39, SLC25A42, SLC25A5, SLC26A6, SLC27A2, SLC27A6, SLC28A1, SLC29A4, SLC2A12, SLC2A2, SLC30A1, SLC30A8, SLC33A2, SLC34A1, SLC35E4, SLC35F5, SLC36A2, SLC38A3, SLC43A2, SLC45A4,
SLC4A1, SLC51B, SLC5A10, SLC5A8, SLC60A1, SLC66A1, SLC68A1, SLC6A18, SLC6A19, SLC6A2, SLC6A9, SLC7A7, SLC7A9, SLC9A8, SLCO1C1, SLCO4A1, SLCO4C1, SLFNL1, SLITRK4, SLPI, SMARCC2, SMARCD3, SMC2, SMDT1, SMIM24,
SMIM29, SMPD1, SMPD4, SMPDL3B, SMTNL2, SNED1, SNRPB2, SNX1, SNX21, SNX33, SNX5, SNX6, SOAT2, SORCS1, SOSTDC1, SOWAHA, SOX14, SOX21, SOX30, SOX9, SP7, SP8, SPAG11A, SPAG11B, SPATA45,
SPATA46, SPEF2, SPHK1, SPHK2, SPHKAP, SPIB, SPIC, SPINT1, SPINT2, SPIRE1, SPN, SPNS1, SPNS2, SPOCK2, SPON2, SPOPL, SPP1, SPRED1, SPRR1A, SPRR1B, SPRR2A, SPRR2B, SPRR2D, SPRR2E, SPRR2F,
SPRR2G, SPRTN, SPTB, SPTBN4, SRPK3, SRPX, SSBP4, SSC5D, SSPN, SSTR5, ST18, STAC, STAMBP, STARD10, STAU1, STING1, STK36, STK40, STOX1, STRA6, STUM, STXBP5, STXBP5L, SUCLG1, SULF1,
SULT1C2, SUMF1, SUN5, SUSD2, SUSD3, SYBU, SYN2, SYNGR4, SYPL1, SYPL2, SYT1, SYT10, SYT13, SYT17, SYT2, SYT9, SYTL1, SYTL5, SZRD1, SZT2, TAC3, TAF6, TAPBP, TAS2R19, TAS2R20,
TAS2R30, TAS2R31, TAS2R33, TAS2R36, TAS2R40, TAS2R43, TAS2R45, TAS2R46, TAS2R50, TATDN3, TBCD, TBCEL, TBCK, TBX5, TBXA2R, TCAIM, TCEAL1, TCERG1, TCF21, TCOF1, TCP11L1, TDRD3, TEC, TECR, TEF,
TENT5C, TERB2, TEX11, TEX261, TFEB, TGIF1, THAP7, THNSL1, TIMD4, TINAG, TINAGL1, TIPE3, TJAP1, TLE2, TLE5, TM2D1, TM4SF5, TM7SF2, TMC4, TMC6, TMCC1, TMCC2, TMED6, TMEM125, TMEM129,
TMEM139, TMEM150A, TMEM174, TMEM176A, TMEM176B, TMEM202, TMEM222, TMEM230, TMEM231, TMEM242, TMEM25, TMEM255A, TMEM37, TMEM44, TMEM45B, TMEM52, TMEM63B, TMEM82, TMEM89, TMEM8B, TMEM94, TMLHE, TMPRSS11F, TMPRSS4, TMPRSS9,
TMUB1, TNC, TNFSF10, TNFSF4, TNFSF9, TNK1, TNNC1, TNNI1, TNS2, TNS3, TOB1, TOE1, TOGARAM2, TOM1L2, TOMM20L, TOMM7, TP73, TPD52, TPD52L1, TPH1, TPMT, TPO, TPPP, TPRG1L, TPRN,
TRAF4, TRAFD1, TRAM1L1, TRAPPC5, TRDMT1, TREH, TREX1, TRH, TRIM14, TRIM21, TRIM43, TRIM43B, TRIM49, TRIM49B, TRIM49C, TRIM49D1, TRIM49D2, TRIM51, TRIM51G, TRIM55, TRIM64, TRIM64B, TRIM64C, TRIM77, TRIOBP,
TRMT1, TRMT2A, TROAP, TRPM3, TRPM6, TRPV4, TRPV6, TSC2, TSHB, TSPAN1, TST, TSTD1, TTBK1, TTC36, TTC9B, TTI2, TTLL10, TTLL5, TTN, TUBA8, TXLNG, TXN, TXNDC5, TYRP1, UBAC2,
UBE2C, UBE2D3, UBE2E1, UBE2E3, UBE2J2, UBE2QL1, UCHL1, UGT1A6, UGT2B10, UGT2B11, UGT2B15, UGT2B17, UGT2B28, UGT2B4, UGT2B7, ULBP1, ULBP2, ULBP3, UMODL1, UNC119, UNC13A, UNG, UPF2, UPK1A, UPK2,
UQCRC1, UQCRFS1, UQCRFS1P1, USH1G, USP1, USP17L1, USP17L10, USP17L11, USP17L12, USP17L13, USP17L15, USP17L17, USP17L18, USP17L19, USP17L2, USP17L20, USP17L21, USP17L22, USP17L24, USP17L25, USP17L26, USP17L27, USP17L28, USP17L29, USP17L3,
USP17L30, USP17L4, USP17L5, USP17L6P, USP17L7, USP17L8, USP50, UXT, VEPH1, VPREB3, VPS36, VSIR, VSTM2L, VTN, VWA8, VXN, WDR18, WDR25, WDR38, WDR62, WDR87, WFDC2, WFIKKN1, WHRN, WIPF3,
WLS, WNT7A, WWC1, XPNPEP2, XPO1, XPO6, XYLT1, YBX2, YPEL3, YWHAZ, ZBTB16, ZBTB20, ZBTB22, ZBTB32, ZBTB37, ZBTB40, ZBTB7A, ZBTB8B, ZC2HC1C, ZCWPW2, ZDHHC4, ZDHHC9, ZFP3, ZFP57, ZFP62,
ZFR2, ZFTRAF1, ZFYVE16, ZFYVE27, ZFYVE28, ZFYVE9, ZG16, ZGLP1, ZGPAT, ZIK1, ZKSCAN5, ZMYND15, ZNF112, ZNF148, ZNF185, ZNF235, ZNF384, ZNF385A, ZNF407, ZNF474, ZNF503, ZNF575, ZNF580, ZNF644, ZNF655,
ZNF668, ZNF707, ZNF750, ZNF880, ZP3, ZSCAN20, ZSCAN30, ZSWIM5

Set: PMC3412851-pone.0042377.s012.xls-103T Vs 103N down-Unnamed 11
Study: PMC3412851
